# Tissue expression cluster 61: Non-specific - Transcription

Organism: Homo sapiens
Source: Human Protein Atlas

Genes (686):
SOS1, RNF169, CDC14B, RNASEL, SHQ1, EPHA4, SNRK, C4orf36, FUBP3, RBM12B, HLTF, ENSG00000286235, PLRG1, ENSG00000267140, GPN3, TCP11L1, ZNF892, FANCF, ZNF658, GABPA, ZFP62, ZNF221, SMG8, PGBD2, PARP11,
ZKSCAN3, SETX, ZNF763, TAF1A, KIAA1958, TSC1, ZNF816, FIRRM, RPA2, CHM, PIK3R4, STAT6, SINHCAF, GDI2, PBRM1, ZNF253, SUPT16H, TCEA1, RESF1, PDE8B, UPF2, RNF111, GORAB, ANKFY1, THUMPD1,
GIN1, MED13L, PCGF5, ZNF91, TMBIM4, OBI1, SNAPC4, ZNF773, ZNF813, RASGRP1, UTP23, ZSCAN29, THAP1, ENOX1, MATR3, ZNF644, ZNF845, BBX, CDC23, ZNF512, ENSG00000257411, CFAP97, ZNF260, WDR44, DNAJC14,
CEP104, ATF7IP, ZNF383, ZNF551, AGPS, FAM117B, ZNF350, RSBN1, SIKE1, CHD6, IMPACT, MTMR6, VPS13B, CUL4B, WDR41, MCMBP, ATG10, ZNF468, SMC3, CETN3, MARCHF7, CILK1, NUP42, CEP162, RNF40,
FERRY3, AASDH, NUP37, KPNA5, COPG2, PCF11, NUP133, AGO1, POLR3B, ZNF17, VLDLR, NAA16, UBLCP1, CDKN2C, LTN1, WAC, SOCS5, FBXL3, SMCHD1, IPO5, DENND5B, STT3B, RIMOC1, GTPBP8, CCNI,
CREB1, CERT1, DDX10, AEBP2, APPBP2, PRPF38B, RPGRIP1L, SETDB2, ZNF277, RSPRY1, ZNF718, ZNF174, TMEM209, PPARGC1B, MTOR, DNAJC21, GIT2, PRR14L, API5, RNF185, ABCE1, RAPGEF6, BAZ2B, ENSG00000290183, AP3M1,
OSBPL8, CHML, CAND1, CTDSPL2, KAT14, CEP120, ALG10, MTMR2, MORF4L1, RBBP5, EOMES, SETD2, DUS4L-BCAP29, DIPK2A, H2BW2, MORC3, ZNF496, DIS3, SOX4, ERCC8, EPG5, ZBTB33, FPGT, TSLIG3A, HACD4,
ANAPC10, ZBED8L, SRP72, ADAR, NUTM2E, PATZ1, TMSB15A, KLHL12, ZNF143, HSPA13, IGHJ6, TET1, HACD2, ZNF223, POM121C, DUSP19, SCYL3, ZNF597, ZNF879, DHX15, TRRAP, ZNF557, SETD1A, RAD1, SMARCA5,
ZNF611, ZNF678, WASHC2C, ZNF613, RPE, PIGM, NAE1, POFUT3, TRANK1, ALG11, CCDC122, TUBGCP5, ENSG00000256591, KDM4C, SPATS2, PIKFYVE, CEP57L1, ZNF430, ZNF134, CSNK2A1, ANAPC1, HSPBAP1, MTMR12, XRCC5, SP3,
FBXO11, CDK13, NUP160, ASH2L, RNF145, DDX6, TRMT5, DCBLD2, ZNF525, TYW3, ENSG00000249209, DCLRE1B, WDR48, STEEP1, BX664615.2, ENSG00000267561, CNOT6, ECD, MED23, POLR1F, UBR1, MED21, IRAK1BP1, ZNF225, SMAD2,
DPY19L1, FER, PPP4R3B, LINS1, BCOR, LIN9, CCDC171, ERCC6L2, ZNF649, MAK16, YAE1, SACM1L, NMT2, ATP10D, ZNF527, CDC27, SREK1IP1, PRPF38A, ZNF12, MGA, ULBP3, NEK1, FGFR1OP2, RBBP7, ZNF555,
USP3, MTNAP1, CCDC121, DAPK1, POGLUT1, EPC2, ZNF155, PAXIP1, ZNF506, ARMC1, EXOSC2, LATS1, CARF, ZNF280D, POLR1B, ETAA1, TARBP1, ARL2BP, AFTPH, MCTS2, MTBP, ARID4B, RCHY1, ZNF264, FCHSD1,
ZZZ3, ZNF268, ZNF24, ZBTB44, PHOSPHO2, GSK3B, SDAD1, WDR82, XPOT, METTL4, KBTBD7, DHX9, TAF1B, MIPOL1, PIAS1, PAPOLG, MSANTD7, CYP20A1, DCAF17, GBP2, KCTD20, CSGALNACT1, GTF2H3, MON2, URI1,
SPPL3, SMARCAD1, UBE2Z, DPY19L4, RFC1, STAM2, DDX5, YEATS2, HDAC2, HMGXB4, CREBBP, SHOC2, ZNF429, HNRNPLL, SCAF8, RFX7, ZNF93, CTPS2, RMI1, TAF2, ID2, ZNF254, LNPEP, PPAT, ATXN1L,
DMXL1, BRPF3, CPSF6, ZFAND6, ZNF624, AIRIM, PCNX1, PHF3, KLHL20, ZMYM4, C6orf89, FAM227B, PDS5B, EXOC2, POP1, STAG1, ZC3H7A, TTF1, PRIM2, ZNF639, AQR, ATG5, ZNF681, LMBRD2, SLC39A10,
ZIK1, TASOR2, ZNF772, UTRN, AREL1, USP48, UBP1, FRS2, DROSHA, VIRMA, USP45, SF3B3, ZNF670, ZNF507, RNF20, TAOK1, ZRANB2, ZFYVE16, JMY, PTAR1, CUL1, TCF4, ZSCAN23, CCDC12, EML5,
THAP5, TSLIG3B, SLF1, UBXN7, CBLB, VPS36, USP16, CEP192, GOSR1, ZNF175, ZNF14, XPO7, ASTE1, RBM23, RRM1, NF1, KMT5B, RBMXL1, ZMYM1, NIPBL, SET, GMCL1, LEMD3, ZC3H11A, ZBED6,
ZNF230, ANKRD17, ZNF43, ZSCAN12, KIAA1586, ZNF714, NBN, FAM13B, GTF2A1, RBM27, ERGIC2, RSL24D1, DCP1A, ZNF669, ITGB3BP, CUL9, ZBTB10, SAMTOR, LARP4B, ZNF2, ILF3, RNF14, ANKRD13C, ZNF701, NPAT,
COL19A1, ZNF416, NUP85, DGCR8, ACAP2, MKRN2, EDRF1, SIRT1, FBXW2, WDCP, ORC4, POT1, PTEN, RBM12, PIBF1, ZNF45, ROBO1, LPCAT2, CEBPZ, PKN2, CDC73, CUL2, VPS41, NSD3, UBE4A,
CELF2, GIGYF2, TMTC3, GPRIN3, RFXAP, CEP63, GPATCH2, AFF3, ZSWIM3, NUP58, ZNF148, AKAP10, NCAPD3, SENP7, EXOC5, IFIT5, DPP8, ZNF615, JMJD1C, ZNF778, UBA3, PWWP2A, SMARCE1, GPATCH1, ZNF543,
LZIC, SCFD2, UBAP2L, XPO1, ZNF567, ADAM10, PAG1, ZNF699, PCNX4, CCDC91, PRMT6, ZNF407, SENP6, BICRAL, KLHL9, ZNF283, HMGN4, DHX36, NUP205, WDR11, LRIF1, ZNF81, SMIM10L3, UBASH3B, FIG4,
ANKRA2, NRDE2, CEP290, BBS10, FIGNL1, IL1RAPL2, BCL9, CPLANE1, KLHL27, MAP10, ATRX, ENSG00000282278, GAPVD1, FLT3, SLC25A40, NOC3L, CLIP4, CDK5RAP2, ZNF737, ZNF717, FAM107B, JRKL, ZNF304, RAB37, NEK4,
HMG20A, ABCC12, SLC9A9, BCAP29, ZNF136, CWC27, MAML2, ZNF397, THAP12, ZNF320, CAPRIN1, RSF1, ZNF572, OSGIN2, KAT6A, CASD1, RB1, SETDB1, TSTD2, TMEM106B, ENSG00000271810, VPS35L, RCAN3, KHDRBS1, MIB1,
DDX18, OSGEPL1, SERINC3, TXNDC16, KPNB1, ZNF518B, WDFY1, PDS5A, ZNF227, KATNAL1, NIF3L1, ZFP30, USP1, ZNF222, SPICE1, NEDD1, PARS2, ZCWPW2, FAM114A2, ZNF571, ZNF286A, ZNF627, IFNAR2-IL10RB, INTS4, SNX18,
PRPS2, ZNF616, HERPUD2, MED7, ZNF257, ZBTB26, SLC30A6, ZNF354C, RBL2, HP1BP3, ASXL2, KDM1A, RIF1, LRCH3, GLE1, CWC22, ENSG00000285920, NOL8, TRMT13, SNRNP200, CROT, MANEA, WDR3, TBPL2, TMEM138,
METTL16, NFKB1, ZNF28, TRIM24, ARL14EP, ELF2, GTF3C4, PIK3C2A, ZNF33A, ZFX, ZNF730, ZNF721, SP4, COMMD2, FUS, COG6, TBCK, PPP1R8, BMI1, TLK1, TRIM61, UHRF2, ZBTB41, SNAPC1, TM2D1,
TRUB1, ATF2, ZNF626, FKTN, INVS, RHNO1, CEP135, ZNF235, TBC1D5, PACRGL, TGS1, C4orf46, BAZ1B, ZNF738, GOPC, PIGK, PIK3CA, PUM2, LRP12, PHF6, ARB2A, RBAK, ZNF322, ZNF234, DCAF7,
TASOR, ZNF880, ZNF765, CNOT7, ZNF79, ATR, HNRNPUL1, HELZ, KYAT3, SPRED2, CSTF1
